# Pyruvate Dehydrogenase Deficiency (E3)

Organism: Homo sapiens
Source: SMPDB, Enrichment Map gene sets

Genes (21):
- DLST (dihydrolipoamide S-succinyltransferase)
- SDHD (succinate dehydrogenase complex subunit D)
- DHTKD1 (dehydrogenase E1 and transketolase domain containing 1)
- SDHC (succinate dehydrogenase complex subunit C)
- SDHA (succinate dehydrogenase complex flavoprotein subunit A)
- MDH1 (malate dehydrogenase 1)
- CS (citrate synthase)
- PDHA1 (pyruvate dehydrogenase E1 subunit alpha 1)
- IDH3G (isocitrate dehydrogenase (NAD(+)) 3 non-catalytic subunit gamma)
- DLAT (dihydrolipoamide S-acetyltransferase)
- SDHB (succinate dehydrogenase complex iron sulfur subunit B)
- PC (pyruvate carboxylase)
- MPC1 (mitochondrial pyruvate carrier 1)
- IDH3B (isocitrate dehydrogenase (NAD(+)) 3 non-catalytic subunit beta)
- SUCLG1 (succinate-CoA ligase GDP/ADP-forming subunit alpha)
- FH (fumarate hydratase)
- PDHB (pyruvate dehydrogenase E1 subunit beta)
- ACO2 (aconitase 2)
- DLD (dihydrolipoamide dehydrogenase)
- SUCLG2 (succinate-CoA ligase GDP-forming subunit beta)
- IDH3A (isocitrate dehydrogenase (NAD(+)) 3 catalytic subunit alpha)

Identifier: SMP0000550
